Gene set: cga
Species: Homo sapiens
Database: Harmonizome dataset GeneRIF Biological Term Annotations
Description: glycoprotein hormones, alpha polypeptide. The four human glycoprotein hormones chorionic gonadotropin (CG), luteinizing hormone (LH), follicle stimulating hormone (FSH), and thyroid stimulating hormone (TSH) are dimers consisting of alpha and beta subunits that are associated noncovalently. The alpha subunits of these hormones are identical, however, their beta chains are unique and confer biological specificity. The protein encoded by this gene is the alpha subunit and belongs to the glycoprotein hormones alpha chain family. Two transcript variants encoding different isoforms have been found for this gene. [provided by RefSeq, Nov 2011] (NCBI Entrez Gene Database, 1081)
Set type: biological term
Association: gene-biological term associations from literature-supported statements describing functions of genes
Measurement: association by literature curation

Genes (34):
- PCSK1 (proprotein convertase subtilisin/kexin type 1)
- SS18 (SS18 subunit of BAF chromatin remodeling complex)
- GAST (gastrin)
- RAF1 (Raf-1 proto-oncogene, serine/threonine kinase)
- SYP (synaptophysin)
- TAC1 (tachykinin precursor 1)
- MAP3K1 (mitogen-activated protein kinase kinase kinase 1)
- TDH (L-threonine dehydrogenase (pseudogene))
- CGA (glycoprotein hormones, alpha polypeptide)
- GHRL (ghrelin and obestatin prepropeptide)
- MAPK3 (mitogen-activated protein kinase 3)
- B3GAT1 (beta-1,3-glucuronyltransferase 1)
- ETS2 (ETS proto-oncogene 2, transcription factor)
- NCAM1 (neural cell adhesion molecule 1)
- SP1 (Sp1 transcription factor)
- MDK (midkine)
- MAPK1 (mitogen-activated protein kinase 1)
- GCG (glucagon)
- CHGA (chromogranin A)
- PSCA (prostate stem cell antigen)
- SCG2 (secretogranin II)
- PPY (pancreatic polypeptide)
- SRD5A2 (steroid 5 alpha-reductase 2)
- POU5F1 (POU class 5 homeobox 1)
- PRKD3 (protein kinase D3)
- SLC18A2 (solute carrier family 18 member A2)
- PDCD4 (programmed cell death 4)
- EGR1 (early growth response 1)
- CCKBR (cholecystokinin B receptor)
- NPPB (natriuretic peptide B)
- LHX4 (LIM homeobox 4)
- SCG3 (secretogranin III)
- CREB1 (cAMP responsive element binding protein 1)
- CHGB (chromogranin B)
